# MAP kinase tyrosine phosphatase activity

Organism: Bos taurus
Source: Gene Ontology annotations
Aspect: molecular function
Evidence codes: IBA biological aspect of ancestor

Catalysis of the reaction: MAP kinase tyrosine phosphate + H2O = MAP kinase tyrosine + phosphate.

Genes annotated directly: enables, IBA (5):
DUSP10 DUSP16 DUSP6 DUSP8 DUSP9

Identifier: GO:0033550
Synonyms: tyrosine-specific MAP kinase phosphatase activity
Parent terms: is a protein tyrosine phosphatase activity; is a MAP kinase phosphatase activity
